Relations of Homo sapiens HLA-DRA in curated interaction databases, through Pathway Commons

HLA-DRA interacts with ABCA2 (BioGRID) [PMID 33961781]; ABHD12 (BioGRID) [PMID 33961781]; ADAM9 (BioGRID) [PMID 33961781]; ADGRF1 (BioGRID) [PMID 33961781]; ADGRG1 (BioGRID) [PMID 33961781]; ANXA11 (BioGRID) [PMID 20458337]; AP1G2 (BioGRID) [PMID 33961781]; ASPH (BioGRID) [PMID 33961781]; ATP13A2 (BioGRID) [PMID 33961781]; ATP1B1 (BioGRID) [PMID 20458337]; ATP2B2 (BioGRID) [PMID 26186194]; ATP6AP2 (BioGRID) [PMID 33961781]; B3GNT2 (BioGRID) [PMID 33961781]; BPNT2 (IntAct/BioGRID) [PMID 26186194, 28514442]; BRWD3 (BioGRID) [PMID 31753913]; BTNL2 (BioGRID) [PMID 33961781]; C1QB (BioGRID) [PMID 33961781]; C3orf33 (BioGRID) [PMID 33961781]; CD1D (HPRD) [PMID 6955026]; CD38 (HPRD) [PMID 15941914]; CD63 (BioGRID/HPRD) [PMID 9759843]; CD74 (BIND/IntAct/BioGRID/HPRD) [PMID 6955026, 7477400, 7519244, 16242130, 21131964, 33961781]; CD82 (BioGRID/HPRD) [PMID 9759843]; CELSR1 (BioGRID) [PMID 26186194, 33961781]; CER1 (BioGRID) [PMID 33961781].
HLA-DRA interacts with CGREF1 (BioGRID) [PMID 33961781]; CHST12 (BioGRID) [PMID 26186194, 33961781]; CHST8 (BioGRID) [PMID 33961781]; CHST9 (BioGRID) [PMID 33961781]; CLCN7 (BioGRID) [PMID 33961781]; CLPTM1L (BioGRID) [PMID 33961781]; CNNM1 (BioGRID) [PMID 33961781]; CNNM3 (BioGRID) [PMID 33961781]; CNNM4 (BioGRID) [PMID 33961781]; CNTNAP3 (IntAct/BioGRID) [PMID 26186194, 28514442, 33961781]; CNTNAP3B (BioGRID) [PMID 33961781]; COL2A1 (BIND) [PMID 9354468]; DCBLD2 (IntAct/BioGRID) [PMID 26186194, 28514442]; DDX19B (IntAct/BioGRID) [PMID 26186194, 28514442]; DKK2 (BioGRID) [PMID 33961781]; DSE (BioGRID) [PMID 33961781]; ECEL1 (BioGRID) [PMID 33961781]; EIF2AK3 (IntAct/BioGRID) [PMID 26186194, 28514442, 33961781]; ENTPD2 (BioGRID) [PMID 33961781]; ENTPD6 (BioGRID) [PMID 33961781]; EPHA1 (BioGRID) [PMID 33961781]; EPHA3 (IntAct/BioGRID) [PMID 26186194, 28514442]; EPHB4 (IntAct/BioGRID) [PMID 26186194, 28514442]; ERLIN1 (BioGRID) [PMID 33961781]; EXTL2 (BioGRID) [PMID 33961781].
HLA-DRA interacts with FAM210A (BioGRID) [PMID 33961781]; FAM8A1 (BioGRID) [PMID 33961781]; FAR2 (BioGRID) [PMID 33961781]; GALNT1 (BioGRID) [PMID 33961781]; GALNT5 (BioGRID) [PMID 33961781]; GLA (BioGRID) [PMID 33961781]; GLCE (BioGRID) [PMID 33961781]; GOLM1 (BioGRID) [PMID 33961781]; GTPBP6 (BioGRID) [PMID 33961781]; HLA-A (BIND) [PMID 8316295]; HLA-DMA (IntAct/HPRD) [PMID 9371817, 21131964, 23260142]; HLA-DMB (IntAct/BioGRID/HPRD) [PMID 8920889, 12932352, 21131964, 23260142, 26186194, 28514442 and 1 more]; HLA-DQA1 (BioGRID) [PMID 33961781]; HLA-DQB1 (BioGRID) [PMID 33961781]; HLA-DRB1 (BIND/IntAct/DIP/BioGRID/HPRD) [PMID 6955026, 7477400, 7519244, 8145819, 8316295, 8570625 and 20 more]; HLA-DRB3 (BioGRID) [PMID 33961781]; HLA-DRB5 (BIND/IntAct/BioGRID/HPRD) [PMID 11080454, 11163233, 12244309, 16079912, 26186194, 28514442 and 1 more]; HLA-G (BioGRID) [PMID 33961781]; HSD17B7 (BioGRID) [PMID 33961781]; HSP90AA1 (BioGRID) [PMID 20458337]; HSP90AB1 (BioGRID) [PMID 20458337]; HSP90B1 (HPRD) [PMID 1512535]; HSPA8 (BioGRID) [PMID 20458337]; IFNG (BioGRID) [PMID 33961781]; IGF1R (BioGRID) [PMID 33961781].
HLA-DRA interacts with INS (IntAct) [PMID 26437244]; ITGA7 (BioGRID) [PMID 33961781]; ITM2C (BioGRID) [PMID 33961781]; KCNIP4 (IntAct/BioGRID) [PMID 28514442]; KLK4 (IntAct/BioGRID) [PMID 26186194, 28514442]; LNPEP (IntAct/BioGRID) [PMID 26186194, 28514442, 33961781]; LRFN3 (BioGRID) [PMID 26186194]; LRIG1 (IntAct/BioGRID) [PMID 26186194, 28514442]; MAN1A1 (BioGRID) [PMID 33961781]; MAN2A2 (IntAct/BioGRID) [PMID 26186194, 28514442]; MARCHF1 (BioGRID) [PMID 18389477, 23264739]; MBNL1 (BioGRID) [PMID 33961781]; MBP (BIND/IntAct/BioGRID/HPRD) [PMID 9782128, 11080454, 11163233, 15821740, 16079912, 21131964 and 1 more]; MGRN1 (BioGRID) [PMID 33961781]; MIA2 (BioGRID) [PMID 33961781]; MIA3 (BioGRID) [PMID 33961781]; MICU2 (BioGRID) [PMID 33961781]; MS4A1 (BioGRID) [PMID 20458337, 22167754]; MTG2 (BioGRID) [PMID 33961781]; MYO19 (BioGRID) [PMID 33961781]; MYORG (BioGRID) [PMID 33961781]; NEK4 (BioGRID) [PMID 33961781]; NETO2 (IntAct/BioGRID) [PMID 26186194, 28514442]; NR2F2 (BioGRID) [PMID 33961781]; NUCB1 (BioGRID) [PMID 33961781].
HLA-DRA interacts with NXPE3 (BioGRID) [PMID 33961781]; NXPH4 (BioGRID) [PMID 33961781]; OS9 (BioGRID) [PMID 33961781]; PACC1 (BioGRID) [PMID 26186194, 33961781]; PBXIP1 (BioGRID) [PMID 33961781]; PDIA4 (HPRD) [PMID 1512535]; PKM (BioGRID) [PMID 20458337]; PLEKHA2 (BioGRID) [PMID 19786618]; PLXNA1 (BioGRID) [PMID 26186194]; POMGNT1 (BioGRID) [PMID 33961781]; POMT2 (IntAct/BioGRID) [PMID 26186194, 28514442]; PPP2R5D (BioGRID) [PMID 33961781]; PRF1 (BioGRID) [PMID 33961781]; PRUNE2 (BioGRID) [PMID 33961781]; PTPRU (BioGRID) [PMID 33961781]; PUSL1 (BioGRID) [PMID 33961781]; RAD21 (BioGRID) [PMID 33961781]; RFX5 (IntAct) [PMID 7744245]; RMC1 (IntAct/BioGRID) [PMID 33144569]; RNF115 (BioGRID) [PMID 33961781]; RPL23 (BioGRID) [PMID 33961781]; RTL8C (BioGRID) [PMID 33961781]; SARAF (BioGRID) [PMID 33961781]; SCARB1 (IntAct/BioGRID) [PMID 26186194, 28514442, 33961781]; SCNN1A (BioGRID) [PMID 33961781].
HLA-DRA interacts with SDR39U1 (BioGRID) [PMID 33961781]; SEL1L (BioGRID) [PMID 33961781]; SEMA4G (BioGRID) [PMID 33961781]; SEMA6A (BioGRID) [PMID 33961781]; SEMA6B (BioGRID) [PMID 33961781]; SERAC1 (BioGRID) [PMID 33961781]; SFXN2 (BioGRID) [PMID 33961781]; SFXN3 (BioGRID) [PMID 33961781]; SGCB (BioGRID) [PMID 33961781]; SLC25A16 (BioGRID) [PMID 26186194, 33961781]; SLC25A29 (BioGRID) [PMID 33961781]; SLC25A30 (BioGRID) [PMID 33961781]; SLC25A33 (BioGRID) [PMID 33961781]; SLC25A4 (BioGRID) [PMID 33961781]; SLC25A40 (BioGRID) [PMID 33961781]; SLC25A42 (BioGRID) [PMID 33961781]; SLC38A10 (BioGRID) [PMID 33961781]; SLC39A10 (BioGRID) [PMID 33961781]; SLC39A6 (BioGRID) [PMID 33961781]; SMPD2 (BioGRID) [PMID 33961781]; SSBP2 (BioGRID) [PMID 33961781]; SSUH2 (BioGRID) [PMID 33961781]; ST3GAL6 (BioGRID) [PMID 33961781]; ST6GALNAC3 (BioGRID) [PMID 33961781]; ST6GALNAC4 (BioGRID) [PMID 33961781].
HLA-DRA interacts with STIM1 (BioGRID) [PMID 26186194]; SYVN1 (BioGRID) [PMID 33961781]; TBP (BioGRID) [PMID 33961781]; TCTN2 (IntAct/BioGRID) [PMID 26186194, 28514442]; TENT4A (HPRD) [PMID 9700202]; TLR3 (BioGRID) [PMID 24600555]; TMEM106C (BioGRID) [PMID 33961781]; TMEM127 (BioGRID) [PMID 32526160]; TMEM131L (BioGRID) [PMID 26186194]; TMEM132A (BioGRID) [PMID 33961781]; TMEM214 (BioGRID) [PMID 33961781]; TMEM223 (BioGRID) [PMID 33961781]; TMEM59L (BioGRID) [PMID 33961781]; TMEM67 (BioGRID) [PMID 33961781]; TMEM97 (IntAct/BioGRID) [PMID 26186194, 28514442]; TMPRSS11B (BioGRID) [PMID 33961781]; TOLLIP (BioGRID) [PMID 24600555]; TPI1 (BIND) [PMID 10049939]; TRAC (BIND/IntAct) [PMID 11060013, 11877480, 15821740, 16079912]; TRBC1 (BIND/IntAct) [PMID 11060013, 11877480, 15821740, 16079912]; TRHDE (BioGRID) [PMID 33961781]; TTC28 (BioGRID) [PMID 33961781]; UGT8 (BioGRID) [PMID 33961781]; WDR4 (IntAct) [PMID 35914814]; YWHAE (BioGRID) [PMID 20458337].
HLA-DRA interacts with ZACN (BioGRID) [PMID 33961781].